Organism: Bos taurus
Source: Gene Ontology annotations
Aspect: molecular function
Evidence codes: IBA biological aspect of ancestor; IEA electronic annotation; ISS sequence or structural similarity

Genes annotated directly (2):
- TRMT44: enables, IBA; IEA
- ALKBH8: enables, ISS; IEA

Further genes annotated to more specific terms (2):
TRMT9B, TRMT2A

GO term: tRNA (uridine) methyltransferase activity
Catalysis of the transfer of a methyl group from a donor to a uracil residue in a tRNA molecule.
Identifier: GO:0016300
Synonyms: tRNA (uracil) methyltransferase activity
Parent terms: is a tRNA methyltransferase activity
Child terms with annotated genes: tRNA (uracil(54)-C5)-methyltransferase activity, S-adenosyl methionine-dependent (1); tRNA (5-carboxymethyluridine(34)-5-O)-methyltransferase activity (2); tRNA(Ser) (uridine(44)-2'-O-ribose)-methyltransferase activity (1)
